# Lc, Testicle

Organism: Homo sapiens
Source: singleCellBase
Tissue: Testicle

Markers, PMID 30726734 (1):
IGF1

Papers: The Neonatal and Adult Human Testis Defined at the Single-Cell Level
